# positive regulation of cell migration involved in sprouting angiogenesis

Organism: Mus musculus
Source: Gene Ontology annotations
Aspect: biological process
Evidence codes: IBA biological aspect of ancestor; IDA direct assay; IEA electronic annotation; IMP mutant phenotype; ISO sequence orthology; ISS sequence or structural similarity

Any process that increases the frequency, rate or extent of cell migration involved in sprouting angiogenesis. Cell migration involved in sprouting angiogenesis is the orderly movement of endothelial cells into the extracellular matrix in order to form new blood vessels contributing to the process of sprouting angiogenesis.

Genes annotated directly (11):
- Abl1 (Abl proto-oncogene 1, non-receptor tyrosine kinase): involved in, IDA PMID:24863063
- Cib1 (calcium and integrin binding 1): involved in, IMP PMID:17975111
- Grem1 (gremlin 1, DAN family BMP antagonist): involved in, IDA PMID:20660291
- Srpx2 (sushi-repeat-containing protein, X-linked 2): involved in, IMP PMID:19667118; IBA
- Kdr (kinase insert domain protein receptor): involved in, IMP PMID:20660291; IEA; ISO
- Foxc2 (forkhead box C2): involved in, IDA PMID:18579532
- Vegfa (vascular endothelial growth factor A): involved in, ISS; IEA; ISO
- Nus1 (NUS1 dehydrodolichyl diphosphate synthase subunit): acts upstream of, ISO
- Nrp1 (neuropilin 1): involved in, IMP (occurs in parenchyma; occurs in neural tissue; occurs in hindbrain) PMID:26051942
- Fgf2 (fibroblast growth factor 2): involved in, ISS; IEA; ISO
- Plk2 (polo like kinase 2): involved in, IMP (occurs in adult endothelial progenitor cell) PMID:27908889

Genes annotated directly: involved in, ISO (4):
- Hdac9 (histone deacetylase 9)
- Pik3c2a (phosphatidylinositol-4-phosphate 3-kinase catalytic subunit type 2 alpha)
- Ptgs2 (prostaglandin-endoperoxide synthase 2)
- Tgfbr3 (transforming growth factor, beta receptor III)

Genes annotated directly: involved in, IEA; ISO (8):
Akt3 Anxa1 Gata2 Jcad Fgfbp1 Rhoj Hdac7 Hmox1

Identifier: GO:0090050
Parent terms: is a positive regulation of blood vessel endothelial cell migration; is a regulation of cell migration involved in sprouting angiogenesis
Regulates: positively regulates cell migration involved in sprouting angiogenesis
